Organism: Rattus norvegicus
Source: miEAA, miRWalk GO mature

microRNAs (2):
rno-miR-18a-5p rno-miR-124-3p

microRNA set: GO0042562 hormone binding
